Organism: Homo sapiens
Source: Alliance of Genome Resources disease annotations
Evidence codes: IAGP association of genotype and phenotype

Associated genes (1):
- PDE8B (phosphodiesterase 8B): implicated, IAGP

Disease: primary pigmented nodular adrenocortical disease 3
A primary pigmented nodular adrenocortical disease that has material basis in heterozygous mutation in the PDE8B gene on chromosome 5q13.3.
Identifier: DOID:0070548
Synonyms: adrenal Cushing syndrome, due to PPNAD3; PPNAD3
Parent terms: is a primary pigmented nodular adrenocortical disease
